Organism: Homo sapiens
Source: Harmonizome dataset CCLE Cell Line Gene Mutation Profiles
Set type: cell line
Association: gene-cell line associations by mutation of gene in cell line
Measurement: gene mutation by hybrid capture sequencing

Genes (78):
- AAK1 (AP2 associated kinase 1)
- ABCA3 (ATP binding cassette subfamily A member 3)
- ABCC4 (ATP binding cassette subfamily C member 4 (PEL blood group))
- ACSL6 (acyl-CoA synthetase long chain family member 6)
- ACVRL1 (activin A receptor like type 1)
- ADAM28 (ADAM metallopeptidase domain 28)
- AKAP12 (A-kinase anchoring protein 12)
- ALPK1 (alpha kinase 1)
- ALPK2 (alpha kinase 2)
- ARFGEF1 (ARF guanine nucleotide exchange factor 1)
- BCR (BCR activator of RhoGEF and GTPase)
- BTG1 (BTG anti-proliferation factor 1)
- CACNA1F (calcium voltage-gated channel subunit alpha1 F)
- CDK11B (cyclin dependent kinase 11B)
- CDK18 (cyclin dependent kinase 18)
- CEP43 (centrosomal protein 43)
- CHIC2 (cysteine rich hydrophobic domain 2)
- CLTCL1 (clathrin heavy chain like 1)
- DACH1 (dachshund family transcription factor 1)
- DST (dystonin)
- DYRK1A (dual specificity tyrosine phosphorylation regulated kinase 1A)
- EPHA6 (EPH receptor A6)
- ETV1 (ETS variant transcription factor 1)
- FGFR2 (fibroblast growth factor receptor 2)
- FLT4 (fms related receptor tyrosine kinase 4)
- GPC3 (glypican 3)
- GRIA3 (glutamate ionotropic receptor AMPA type subunit 3)
- GSDME (gasdermin E)
- GUCY2C (guanylate cyclase 2C)
- HSP90B1 (heat shock protein 90 beta family member 1)
- ILK (integrin linked kinase)
- ITGB1 (integrin subunit beta 1)
- ITPR2 (inositol 1,4,5-trisphosphate receptor type 2)
- LIFR (LIF receptor subunit alpha)
- LMNA (lamin A/C)
- MAF (MAF bZIP transcription factor)
- MAML3 (mastermind like transcriptional coactivator 3)
- MAP3K1 (mitogen-activated protein kinase kinase kinase 1)
- MAP3K14 (mitogen-activated protein kinase kinase kinase 14)
- MAPKAPK3 (MAPK activated protein kinase 3)
- MECOM (MDS1 and EVI1 complex locus)
- MLLT10 (MLLT10 histone lysine methyltransferase DOT1L cofactor)
- MSH3 (mutS homolog 3)
- MYT1 (myelin transcription factor 1)
- NCAM1 (neural cell adhesion molecule 1)
- NFIA (nuclear factor I A)
- NPM1 (nucleophosmin 1)
- NPR1 (natriuretic peptide receptor 1)
- NR1H2 (nuclear receptor subfamily 1 group H member 2)
- OBSCN (obscurin, cytoskeletal calmodulin and titin-interacting RhoGEF)
- PAX3 (paired box 3)
- PCM1 (pericentriolar material 1)
- PDGFRA (platelet derived growth factor receptor alpha)
- PDK4 (pyruvate dehydrogenase kinase 4)
- PGR (progesterone receptor)
- PIK3C2G (phosphatidylinositol-4-phosphate 3-kinase catalytic subunit type 2 gamma)
- PIK3CA (phosphatidylinositol-4,5-bisphosphate 3-kinase catalytic subunit alpha)
- PIP5K1A (phosphatidylinositol-4-phosphate 5-kinase type 1 alpha)
- PRKCI (protein kinase C iota)
- PRKDC (protein kinase, DNA-activated, catalytic subunit)
- PTCH2 (patched 2)
- PTPRD (protein tyrosine phosphatase receptor type D)
- RPS6KA5 (ribosomal protein S6 kinase A5)
- RPS6KL1 (ribosomal protein S6 kinase like 1)
- SERPINB1 (serpin family B member 1)
- SRMS (src-related kinase lacking C-terminal regulatory tyrosine and N-terminal myristylation sites)
- STK31 (serine/threonine kinase 31)
- STK36 (serine/threonine kinase 36)
- STRADA (STE20 related adaptor alpha)
- TEC (tec protein tyrosine kinase)
- TLK1 (tousled like kinase 1)
- TMEM123 (transmembrane protein 123)
- TP53 (tumor protein p53)
- TP73 (tumor protein p73)
- TRIM33 (tripartite motif containing 33)
- TTN (titin)
- VEGFC (vascular endothelial growth factor C)
- ZBTB16 (zinc finger and BTB domain containing 16)

Gene list: MFE280
